Organism: Homo sapiens
Source: DisGeNET, all sources
Class: Neoplastic Process

Score 0.3 or more (4):
SH2D1A, IFNG, XIAP, IL17A

Score 0.1 to 0.3 (18):
- CASP8 (caspase 8)
- ZAP70 (zeta chain of T cell receptor associated protein kinase 70)
- CCND1 (cyclin D1)
- BCL2 (BCL2 apoptosis regulator)
- MS4A1 (membrane spanning 4-domains A1)
- TNFRSF8 (TNF receptor superfamily member 8)
- CD70 (CD70 molecule)
- IL2RG (interleukin 2 receptor subunit gamma)
- IL6 (interleukin 6)
- KRAS (KRas proto-oncogene, GTPase)
- MCM4 (minichromosome maintenance complex component 4)
- NRAS (NRAS proto-oncogene, GTPase)
- TRBV20OR9-2 (T cell receptor beta variable 20/OR9-2 (non-functional))
- TNF (tumor necrosis factor)
- TP53 (tumor protein p53)
- PDLIM7 (PDZ and LIM domain 7)
- PLAA (phospholipase A2 activating protein)
- KRT20 (keratin 20)

Score below 0.1, mostly text-mined (278):
MYD88, ALK, FAS, ACSBG1, RAPH1, ATM, IGH, BCL6, CTLA4, IL2, IL10, ITK, STAT3, CD274, ADA, BCL3, JAK2, ABL1, FASLG, BRAF, HSP90AA1, IRF4, MME, MYOD1, NCAM1,
SOAT1, SPN, SMUG1, MIR155, BCR, SERPING1, CBL, CD44, CD81, CDK6, DNMT1, FCER2, GATA3, HLA-DRB1, IL4, IL13, KLRB1, CD200, MTHFR, MTX1, MYC, NPM1, PDCD1, PIK3CA, PIK3CB,
PIK3CD, PIK3CG, S100A1, S100B, SATB1, SDC1, STIM1, UBE2B, TCL1A, IL18R1, TCL1B, EBI3, CXCL13, TNFSF13B, EBP, PRAME, IBTK, LAT, IGHV4-34, RTEL1, PDCD1LG2, MIR223, MIR17HG, ADAM10, ADK,
ABCD1, ANPEP, BAK1, PRDM1, CBLB, CD5, CD5L, CD14, CD19, CD22, CD27, CD28, CD38, CD40LG, CD69, CDK2, CDKN1B, CDKN2A, CDKN3, CD52, CEL, CCR3, CCR4, NKX2-5, DAPK1,
DIH1, DLX2, ATN1, EPO, ERBB2, ETV6, FCGR3A, FCGR3B, FGR, FH, FOXO3, MTOR, GEM, CCR10, CXCR3, GZMH, HBZ, HLA-A, HLA-B, HLA-G, HTC2, ICAM1, IRF8, IGKV@, IL1R1,
IL2RA, IL2RB, IL5, IL7, IL12A, IL15, IL18, ISG20, ITGA4, ITGAE, JAK3, KIR2DL1, KIR2DL2, KIR2DL3, KIR2DS1, KIR2DS3, KIR3DL1, KIT, KLRD1, LBR, LCK, LGALS1, LIG4, LMO2, MET,
MOS, MRC1, ABCC1, MSH2, MUC1, NFKB1, NOTCH4, ORC4, PAX7, PECAM1, ABCB1, PIK3R1, PIK3R2, PKM, PLK1, POU2AF1, EIF2AK2, PSMB6, PTPRC, RAG1, PLAAT4, CCL17, CCL21, CCL22, XCL1,
SLAMF1, SLC11A1, FSCN1, SPP1, SYK, TAC1, CNTN2, TRA, TRG, TRGC1, TERT, TGFB1, TIA1, TNFAIP3, TP73, TRAF1, TRAF3, TSC1, TYK2, VIPR1, XIST, XRCC5, YY1, CXCR4, KMT2D,
COIL, USP9Y, SOCS1, TNFSF10, CD84, ARHGEF7, SOCS3, CBFA2T2, MSC, ABCG2, HDAC9, KNTC1, HDAC6, BCL2L11, ABCB6, RASGRP1, IKZF1, BATF, CCL27, SLC27A5, RASSF1, CHEK2, TBC1D9, PPP1R13B, MLYCD,
CIZ1, ACAD8, FOXP1, PDCD4, SGSM3, IGKV1-5, IGHV3-52, IGHV3-41, IGHV1-2, DLL1, IGLV3-21, IGKV3-20, IGKV3-15, IGKV2-29, ICOS, ERVW-1, IGK, FOXP3, PPP1R12C, ASAH2, DUSP22, AICDA, WDR48, STIM2, ERVK-6,
DCLRE1C, MARCKSL1, WLS, ASRGL1, FBXO11, ARHGAP24, PARP9, CARD11, ORAI1, PWWP3A, MCU, FAAP24, CHRDL1, TNFRSF13C, KLHDC8B, CLEC4D, SLC35B2, MIR142, MIR146A, MIR150, MIR17, MIR26B, TARP, KIR2DS2, ERVK-20,
LOC102723407, LOC102724971, LINC02605

Disease: Lymphoproliferative Disorders
UMLS: C0024314
